Gene group: Piezo type mechanosensitive ion channel components (PIEZO)
Species: Homo sapiens
Database: HGNC gene groups
Description: Piezos are the largest known pore-forming multimeric (individual subunits arranged as trimers) ion channels, with each subunit composed of ∼2,500 amino acids and containing 30–40 potential transmembrane domains. Mechanical activation of the channel results in influx of sodium and calcium, which can lead to the propagation of electrical signals and initiate intracellular secondary messenger pathways. Vertebrates have two Piezo genes, PIEZO1 and PIEZO2, and the resulting proteins share ∼50% identity at the amino acid level. It is likely that they evolved to take on specialized roles in the particular tissues in which they are expressed: PIEZO1 is expressed mainly in non-neuronal cells, whereas PIEZO2 is expressed in sensory neurons and in some specialized mechanosensory structures. References: PMID:28974772.
Identifier: HGNC group 3579
Parent terms: subgroup of Ion channels by channel type

Members (2):
- PIEZO1 (piezo type mechanosensitive ion channel component 1 (Er blood group))
- PIEZO2 (piezo type mechanosensitive ion channel component 2)
